GO term: UDP-glucuronate metabolic process
Species: Macaca mulatta
Database: Gene Ontology annotations
Description: The chemical reactions and pathways involving UDP-glucuronate, a substance composed of glucuronic acid in glycosidic linkage with uridine diphosphate.
Identifier: GO:0046398
Synonyms: UDP-glucuronate metabolism
Parent terms: is a nucleotide-sugar metabolic process; is a carboxylic acid metabolic process
Child terms with annotated genes: UDP-glucuronate biosynthetic process (1)
Aspect: biological process
Evidence codes: IEA electronic annotation

Genes annotated directly (1):
- CSGALNACT1 (chondroitin sulfate N-acetylgalactosaminyltransferase 1): involved in, IEA

Further genes annotated to more specific terms (1):
- UGDH (UDP-glucose 6-dehydrogenase)
